Organism: Sus scrofa
Source: Gene Ontology annotations
Aspect: biological process
Evidence codes: IBA biological aspect of ancestor; IEA electronic annotation

Genes annotated directly (6):
- CD68 (CD68 molecule): involved in, IBA
- CSRP3 (cysteine and glycine rich protein 3): involved in, IEA
- LAMP1 (lysosomal associated membrane protein 1): involved in, IBA; IEA
- LAMP5 (lysosomal associated membrane protein family member 5): involved in, IBA
- RAB11A (RAB11A, member RAS oncogene family): involved in, IEA
- TSPAN17 (tetraspanin 17): involved in, IEA

Further genes annotated to more specific terms (211):
A0A287AD92, A0A8W4F7V8, A0A8W4F8N9, A0A8W4FF30, A0A8W4FJ50, A0A8W4FRL2, ACD, AKIRIN2, AP3D1, AP4M1, APPL2, ATF2, BAG6, BCL3, BCS1L, BRCA2, CBL, CHMP4A, CLU, COX18, CTCFL, DNAJC15, DNAJC19, DNLZ, E2F3,
EDEM1, EIF4ENIF1, EPS15, F1SRM6, FAM53A, FAM53B, FAM53C, GCC2, GGA3, GNPTAB, GOLPH3L, GPN1, GRPEL2, HERPUD1, HIKESHI, HSPA4, HSPA5, HSPA8, I3LDV8, IGF2R, IL10RA, IPO11, IPO13, IPO4, IPO5,
IPO8, IPO9, ISG15, KPNA1, KPNA2, KPNA3, KPNA4, KPNA5, KPNA6, KPNA7, KPNB1, LAMP2, LAPTM5, LOC100513346, LOC102723301, LOC110258677, LONP2, LRSAM1, LRWD1, M6PR, MACROH2A2, MAIP1, MAN1A1, MMP12, MON1A,
MON1B, MON2, MTCH1, MTX1, MTX3, NABP2, NEDD4, NEURL1B, NEURL3, NIPBL, NOTCH1, NPAP1, NPM1, NUP107, NUP133, NUP153, NUP155, NUP160, NUP188, NUP214, NUP35, NUP50, NUP62, NUP85, NUP88,
NUP93, NUP98, NUTF2, OXA1L, PARP1, PEX1, PEX10, PEX12, PEX14, PEX16, PEX19, PEX2, PEX26, PEX3, PEX6, PEX7, PIK3R4, POM121C, POT1, PRICKLE1, PTPN23, PTTG1IP, RAB3GAP1, RAB3GAP2, RAB8B,
RAN, RANBP6, RGPD4, ROMO1, RPAIN, SCARB2, SEC13, SEC61A1, SEC61B, SEC61G, SEC62, SEC63, SGTA, SGTB, SIRT6, SLC10A3, SNF8, SNUPN, SNX16, SPCS1, SPCS2, SPCS3, SPRN, SQSTM1, SRP14,
SRP19, SRP54, SRP68, SRP72, SRP9, SRPRA, SRPRB, SSR3, STAM, STAT3, STK3, STK4, Sus scrofa (pig) Metazoan signal recognition particle RNA (ENSSSCG00000023774.3), Sus scrofa (pig) Metazoan signal recognition particle RNA (ENSSSCG00000024209.3), Sus scrofa (pig) Metazoan signal recognition particle RNA (ENSSSCG00000024387.2), Sus scrofa (pig) Metazoan signal recognition particle RNA (ENSSSCG00000026069.3), Sus scrofa (pig) Metazoan signal recognition particle RNA (ENSSSCG00000033205.2), Sus scrofa (pig) Metazoan signal recognition particle RNA (multiple genes), TENT4B, TERT, TIMM17A, TIMM17B, TIMM21, TIMM23, TIMM44,
TIMM50, TMCO6, TMEM126A, TNPO1, TNPO2, TNPO3, TOMM20, TOMM20L, TOMM22, TOMM34, TOMM40, TOMM40L, TOMM7, TOMM70, TPR, TRAM1, TRAM1L1, TRAM2, USP9X, VPS25, VPS28, VPS36, VPS37A, VPS37B, VPS37C,
VPS37D, VPS41, VPS4A, VPS53, VPS54, VPS8, ZDHHC15, ZFAND2A, ZFAND2B, ZFAND6, ZFYVE16

GO term: establishment of protein localization to organelle
The directed movement of a protein to a specific location on or in an organelle. Encompasses establishment of localization in the membrane or lumen of a membrane-bounded organelle.
Identifier: GO:0072594
Synonyms: establishment of protein localisation to organelle
Parent terms: is a establishment of protein localization
Child terms with annotated genes: protein import into nucleus (72); protein transmembrane import into intracellular organelle (33); protein insertion into mitochondrial membrane (9); ubiquitin-dependent endocytosis (6); establishment of protein localization to chromosome (10); establishment of protein localization to endoplasmic reticulum (42); establishment of protein localization to peroxisome (15); establishment of protein localization to vacuole (35); protein targeting to Golgi apparatus (2)
